Organism: Drosophila melanogaster
Source: Alliance of Genome Resources curated wild-type expression

Genes expressed here (1):
- Dh31 (Diuretic hormone 31): (larval stage, in situ reporter) PMID:26990779

Structure: larval A27e neuron
Neuron of the larval abdominal neuromere that is part of lineage 27. Its primary neurite extends anteriorly and arborizes extensively. It forms strong reciprocal connections to A27j (Schneider-Mizell et al., 2016). It also receives substantial input from A27h and outputs onto the dorsal motor neuron (Schneider-Mizell et al., 2016).
Identifier: FBbt:00111669
Parent terms: is a abdominal neuron; is a larval premotor neuron; is a larval interneuron; is a primary interneuron
